# Trophoblast cell, Placenta

Organism: Homo sapiens
Source: CellMarker 2.0
Tissue: Placenta
Condition: normal

Marker genes (10):
- CCNB1 (cyclin B1): experiment (PMID 34813178)
- Cytokeratin: experiment (PMID 2022703)
- Cytokeratin-7: experiment (PMID 11170831, 26931579, 28869524)
- ITGA2 (integrin subunit alpha 2): experiment (PMID 34813178)
- ITGA6 (integrin subunit alpha 6): experiment (PMID 34813178)
- ITGB4 (integrin subunit beta 4): experiment (PMID 34813178)
- KRT17 (keratin 17): experiment (PMID 34813178)
- KRT23 (keratin 23): experiment (PMID 34813178)
- Laeverin: experiment (PMID 22402206)
- Vimentin: experiment (PMID 11170831)

Cell Ontology: CL:0000351
Papers: The localization and distribution of corticotropin-releasing hormone in the human placenta and fetal membranes throughout gestation. The Journal of clinical endocrinology and metabolism 1991 (PMID 2022703) | Characterization of trophoblast cell isolations by a modified flow cytometry assay. Placenta 2001 (PMID 11170831) | Laeverin/aminopeptidase Q induces trophoblast invasion during human early placentation. Human reproduction (Oxford, England) 2012 (PMID 22402206) | Establishment of a confluent monolayer model with human primary trophoblast cells: novel insights into placental glucose transport. Molecular human reproduction 2016 (PMID 26931579) | HPV16 E6 and E7 Upregulate Interferon-Induced Antiviral Response Genes ISG15 and IFIT1 in Human Trophoblast Cells. Pathogens (Basel, Switzerland) 2017 (PMID 28869524) | Establishment of Trophoblast-Like Tissue Model from Human Pluripotent Stem Cells in Three-Dimensional Culture System. Advanced science (Weinheim, Baden-Wurttemberg, Germany) 2021 (PMID 34813178)
